# regulation of voltage-gated potassium channel activity involved in ventricular cardiac muscle cell action potential repolarization (GO:1903760)

Organism: Mus musculus
Source: miEAA, GO Annotations indirect mature

microRNAs (27):
- mmu-miR-1187
- mmu-miR-1198-5p
- mmu-miR-136-5p
- mmu-miR-190a-5p
- mmu-miR-194-5p
- mmu-miR-1954
- mmu-miR-290a-5p
- mmu-miR-292a-5p
- mmu-miR-297a-5p
- mmu-miR-297b-5p
- mmu-miR-297c-5p
- mmu-miR-298-5p
- mmu-miR-339-5p
- mmu-miR-363-5p
- mmu-miR-466a-5p
- mmu-miR-466d-5p
- mmu-miR-466e-5p
- mmu-miR-466i-5p
- mmu-miR-466k
- mmu-miR-466l-5p
- mmu-miR-466p-5p
- mmu-miR-511-3p
- mmu-miR-706
- mmu-miR-709
- mmu-miR-876-5p
- mmu-miR-883a-3p
- mmu-miR-883b-3p
